Gene set: enlarged kidney
Species: Mus musculus (genes given as human orthologs)
Database: Harmonizome dataset MPO Gene-Phenotype Associations
Description: larger than average size of the kidney (Mammalian Phenotype Ontology, MP_0003068)
Link: http://www.informatics.jax.org/searches/Phat.cgi?id=MP:0003068
Set type: phenotype
Association: gene-phenotype associations from phenotyping studies of knockout mice
Measurement: association by various assays depending on phenotype

Genes (78):
ADAMTS1, AGPAT2, AGT, ALMS1, AMER1, ANK1, ANKRD26, AQP11, ARL3, ATP12A, B9D1, BCAT2, BCKDK, BCL2, BICC1, BMP4, BSCL2, CAV1, CD151, CDKN1A, CDKN1B, CXCR2, CYP11B2, CYS1, ERAP1,
FABP2, FADS2, FAH, FAIM2, FOXC1, G6PC1, GCDH, GDF15, GDNF, GPC3, GSTK1, GSTZ1, HP, HPS1, HSD11B2, IFT88, IGF2R, INVS, KLF3, LAMA5, LEP, LHCGR, LRRK2, LYST, MARVELD2,
MGP, MKS1, MPV17, MYO1E, NEK8, NPHP3, NPHS1, OCA2, PKD1, PKD2, PKHD1, PLCB1, PLG, PLXNB1, PREP, PTCD2, RDH16, RRM2B, SLC37A4, SPTB, SPTBN1, TIMP3, TNS1, UBE2E2, WHRN,
WWTR1, XYLT2, ZMPSTE24
